Organism: Homo sapiens
Source: DSigDB
Evidence: approved drug, PubChem bioassay activity

Targets (1):
- PDE5A (phosphodiesterase 5A)

Compound: Avanafil
